Organism: Mus musculus
Source: Gene Ontology annotations
Aspect: biological process
Evidence codes: IBA biological aspect of ancestor; IDA direct assay; IEA electronic annotation; IMP mutant phenotype; ISO sequence orthology; ISS sequence or structural similarity

Genes annotated directly (14):
- Rbm47 (RNA binding motif protein 47): acts upstream of or within, ISO
- A1cf (APOBEC1 complementation factor): acts upstream of or within, ISO
- Apob (apolipoprotein B): involved in, IEA; ISO
- Dgat2 (diacylglycerol O-acyltransferase 2): involved in, IMP PMID:18175806
- Apobec1 (apolipoprotein B mRNA editing enzyme, catalytic polypeptide 1): acts upstream of or within, ISO
- Scarb1 (scavenger receptor class B, member 1): involved in, IMP PMID:18175806
- Cd36 (CD36 molecule): involved in, IMP PMID:10772654; IBA; IEA; ISO
- Ehd1 (EH-domain containing 1): involved in, IMP PMID:17451652
- Washc1 (WASH complex subunit 1): acts upstream of or within, IMP PMID:26965651
- Ldlr (low density lipoprotein receptor): acts upstream of or within, IDA PMID:26965651 | involved in, IMP PMID:18175806; IEA; ISO
- Ldlrap1 (low density lipoprotein receptor adaptor protein 1): involved in, IEA; ISO
- Commd1 (COMM domain containing 1): acts upstream of or within, IMP PMID:26965651
- Adipoq (adiponectin, C1Q and collagen domain containing): involved in, ISS; IEA; ISO
- Lipc (lipase C, hepatic type): involved in, ISO

GO term: low-density lipoprotein particle clearance
The process in which a low-density lipoprotein particle is removed from the blood via receptor-mediated endocytosis and its constituent parts degraded.
Identifier: GO:0034383
Synonyms: LDL clearance
Parent terms: is a plasma lipoprotein particle clearance
